# GOCC_POSTSYNAPTIC_ENDOCYTIC_ZONE

Organism: Mus musculus
Source: MSigDB 2026.2.Mm, GO cellular component

postsynaptic endocytic zone

Members (20):
- Amph (amphiphysin)
- Ap2a1 (adaptor-related protein complex 2, alpha 1 subunit)
- Ap2b1 (adaptor-related protein complex 2, beta 1 subunit)
- Caly (calcyon neuron-specific vesicular protein)
- Clta (clathrin light chain A)
- Cltc (clathrin heavy chain)
- Dnm2 (dynamin 2)
- Dnm3 (dynamin 3)
- Epn2 (epsin 2)
- Eps15 (EGFR pathway substrate 15)
- Fcho1 (FCH domain only 1)
- Hip1r (huntingtin interacting protein 1 related)
- Itsn1 (intersectin 1 (SH3 domain protein 1A))
- Nrn1 (neuritin 1)
- Picalm (phosphatidylinositol binding clathrin assembly protein)
- Pick1 (protein interacting with C kinase 1)
- Rab5a (RAB5A, member RAS oncogene family)
- Rnf216 (ring finger protein 216)
- Sh3glb2 (SH3-domain GRB2-like endophilin B2)
- Syne1 (spectrin repeat containing, nuclear envelope 1)

Exact source: GO:0098843
